GO term: antigen transcytosis by M cells in mucosal-associated lymphoid tissue
Species: Rattus norvegicus
Database: Gene Ontology annotations
Description: The process of antigen transcytosis carried out by M cells in the mucosal-associated lymphoid tissue (MALT). Transcytosis is the process of the directed movement of endocytosed material through the cell and its exocytosis from the plasma membrane at the opposite side. M cells are specialized epithelia cells with a microfold structure that are adept at moving antigens from the gut lumen to antigen presenting cells in the MALT.
Identifier: GO:0002412
Synonyms: antigen transcytosis by M cells in MALT; antigen transport by M cells in MALT; antigen transport by M cells in mucosal-associated lymphoid tissue
Parent terms: is a transcytosis; part of antigen sampling by M cells in mucosal-associated lymphoid tissue
Aspect: biological process
Evidence codes: ISO sequence orthology

Genes annotated directly (1):
- Gp2 (glycoprotein 2): acts upstream of or within, ISO
